# omodysplasia 2

Organism: Rattus norvegicus
Source: Rat Genome Database disease ontology annotations
Evidence codes: ISO sequence orthology

An omodysplasia that is characterized by shortened humeri, dislocated radial heads, shortened first metacarpals, craniofacial dysmorphism, and variable genitourinary anomalies and that has material basis in heterozygous mutation in the FZD2 gene on chromosome 17q21.

Genes annotated directly (1):
- Fzd2 (frizzled class receptor 2): ISO from OMIM; ISO from ClinVar PMID:19900272

Identifier: DOID:0080845
Synonyms: FZD2-RELATED CONDITION; OMOD2; omodysplasia, autosomal dominant
Parent terms: is a autosomal dominant disease; is a omodysplasia; is a Facies
